Organism: Homo sapiens
Source: UniBind robust binding sites (part 6 of 6)
Method: ChIP-seq peaks with a well-placed motif match, within 1000 bases of a transcription start site; from most of the collection's experiments

Genes with a site, most supported first, continued:
LIPM, ACTA2-AS1, ENSG00000275693, CH25H, IFIT3, FGFBP3, BTAF1, HHEX, FFAR4, RBP4, FRA10AC1, PAWRP1, ENSG00000234026, PDLIM1, CC2D2B, ZNF518A, AC021037.1, MARVELD1, MIR1287, PYROXD2, DNMBP-AS1, NDUFB8, ENSG00000255339, HIF1AN, KAZALD1,
LINC02681, FGF8, C10orf95, BORCS7, ENSG00000270316, AL358790.1, LOC105378482, ACSL5, ENO4, PDZD8, FAM204A, LINC00867, DENND10, PSTK, FAM53B, EEF1AKMT2, ENSG00000258539, AL731577.2, ENSG00000289280, LINC02870, PRAP1, FUOM, MIR3944, CYP2E1, ENSG00000251661,
LRRC56, AC131934.1, TMEM80, TALDO1, AP2A2, ENSG00000287935, BRSK2, DUSP8, PRADX, MIR7847, IGF2, MRGPRG-AS1, TSSC2, OR51E2, OR51C1, TRIM22, RRP8, ILK, AC091564.2, MRPL17, TMEM9B, ENSG00000254860, ENSG00000289518, LINC02709, IRAG1,
LOC124902629, ENSG00000289919, DKK3, PARVA, AC009806.1, SERGEF, TSG101, ENSG00000289499, LUZP2, BBOX1, RAG1, TRAF6, ENSG00000280331, MIR129-2, ALKBH3-AS1, AC087521.3, C11orf96, ACP2, PTPRJ, ENSG00000274150, RTN4RL2, AP002893.1, CTNND1, FAM111B, ENSG00000289635,
FAM111A-DT, LOC100422399, RN7SL435P, LINC02739, VWCE, SAXO4, AHNAK, B3GAT3, INTS5, HNRNPUL2, HNRNPUL2-BSCL2, CHRM1, ENSG00000256280, CATSPERZ, RPS6KA4, POLA2, ENSG00000285816, AP000944.6, SLC25A45, FRMD8, ENSG00000290057, SCYL1, AP5B1, SART1, B4GAT1,
B4GAT1-DT, AP001107.5, C11orf86, SYT12, ENSG00000179038, AP001885.3, GRK2, SSH3, ALDH3B2, CHKA, ENSG00000255236, LRP5, PPP6R3, MRGPRF, MRGPRF-AS1, CCND1, FGF19, NUMA1-AS1, MIR139, PDE2A, PDE2A-AS1, ENSG00000256007, ATG16L2, ENSG00000285693, RELT,
AP001372.1, MIR4696, ENSG00000255136, TPBGL, SERPINH1, ENSG00000255326, MAP6, LRRC32-AS1, AP001189.3, MYO7A, NDUFC2, NDUFC2-KCTD14, ALG8, KCTD21-AS1, TENM4, FAM181B, ANKRD42, ANKRD42-DT, EED, ENSG00000288809, NAALAD2, CHORDC1, ENSG00000280367, SRSF8, BIRC2,
ENSG00000288833, GUCY1A2, ELMOD1, LOC102723966, LAYN, ZW10, USP28, HTR3A, APOC3, TMEM25, TTC36-AS1, DDX6, AP004609.3, AP004609.1, BCL9L, ABCG4, NHERF4, LOC124902771, TLCD5, ARHGEF12, SORL1, SORL1-AS1, JHY, ROBO4, HEPACAM,
PKNOX2, PKNOX2-DT, CDON, LOC105369591, ENSG00000257271, ENSG00000254607, MIR6090, FLI1, KCNJ5-AS1, ZBTB44-DT, ZBTB44, AP003025.2, NTM, SLC6A12-AS1, B4GALNT3, ENSG00000256721, ENSG00000283138, TIGAR, AC005906.2, TNFRSF1A, NCAPD2, MRPL51, PTMS, C1R, RPS20P29,
RPS20P28, FAM66C, FAM90A1, ALG1L10P, MFAP5, AC092490.2, LINC00612, A2M-AS1, A2M, OLR1, KLRK1-AS1, STYK1, YBX3, SMIM10L1, AC134349.1, DUSP16, GPR19, MIR614, PLBD1, PLBD1-AS1, WBP11, C12orf60, MGP, DERA, SPX,
GYS2, ABCC9, BCAT1, ENSG00000255921, RASSF8, RASSF8-AS1, BHLHE41, AC022509.3, SSPN, TM7SF3, KLHL42, MANSC4, AC009511.2, ENSG00000256378, ENSG00000256372, TMEM117, ENSG00000273015, AC025031.4, PCED1B, CCDC184, ADCY6, ADCY6-DT, DDX23, AC011603.3, TUBA1B,
ENSG00000258017, TUBA1C, ENSG00000258101, ENSG00000291295, FAIM2, LINC02395, LINC02396, AQP6, DIP2B, POU6F1, SLC4A8, SLC4A8-AS1, AC068987.2, TMDD1, KRT71, AC055716.3, TNS2, ATP5MC2, HOXC10, HOXC8, MIR615, AC023794.6, ENSG00000258086, AC079313.2, ZNF385A,
PPP1R1A, OR10AE3P, TMT1B, IKZF4, RPS26, AC034102.3, MYL6, HSD17B6, PRIM1, MBD6, PIP4K2C, ARHGEF25, B4GALNT1, AVIL, LOC101927608, AVPR1A, ENSG00000279444, TMBIM4, ENSG00000228144, IRAK3, NUP107, LOC100507250, CPM, TBC1D15, TRHDE,
GLIPR1L1, AC121761.2, ENSG00000257875, LUM, DCN, EEA1, LOC105369911, NR2C1, METAP2, NTN4, AMDHD1, CCDC38, ANO4, AC010205.1, AC084398.2, NFYB, AC089983.2, APPL2, AC078874.1, NUAK1, PRDM4, TMEM119, FOXN4, KCTD10, UBE3B,
TRPV4, MIR4497, BRAP, ACAD10, ENSG00000257767, CFAP73, TBX5, AC079384.2, AC125603.3, LOC105370024, GCN1, PLA2G1B, TRIAP1, GATC, CABP1, C12orf43, ENSG00000256742, ENSG00000257097, CLIP1, ENSG00000289831, HCAR1, SNRNP35, TMED2, ENSG00000247373, CCDC92,
AC068790.6, AC079949.1, AC079949.5, PUS1, ENSG00000255992, ZNF268, ENSG00000238132, PSPC1, CRYL1, IFT88, LOC105370103, XPO4, LOC124903134, ATP12A, AL159978.1, RPL21, ENSG00000234772, ENSG00000275294, GTF3A, FLT1, ENSG00000279393, MTUS2, UBL3, KATNAL1, AL353648.1,
ENSG00000236094, TEX26-AS2, ENSG00000237637, AL627232.1, ENSG00000234535, SPART-AS1, SPART, ALG5, EXOSC8, RLIMP1, ENSG00000229928, SUCLA2, SUCLA2-AS1, NUDT15, AL158195.1, FAM124A, TMEM272, ENSG00000285444, NEK3, ENSG00000250299, ENSG00000273784, ENSG00000288765, COMMD6, CLN5, ENSG00000283208,
RNU6-67P, ENSG00000289204, ENSG00000289878, MBNL2, FARP1, DOCK9, UBAC2, UBAC2-AS1, ENSG00000285448, BIVM, POGLUT2, BIVM-ERCC5, LIG4, COL4A2, COL4A1, MIR8073, ENSG00000289010, PRECSIT, ENSG00000290808, ARHGEF7-AS2, AL139384.2, ATP11A, ENSG00000274922, GAS6, GAS6-DT,
ENSG00000260910, TTC5, AL356019.1, ENSG00000259060, SLC39A2, LOC101929718, HNRNPC, METTL3, OXA1L, OXA1L-DT, ENSG00000288931, THTPA, AL135999.3, CIDEB, LTB4R, LTB4R2, SNX6, LINC00517, PNN, PNN-AS1, LRFN5, PRPF39, PRPF39-DT, MIS18BP1, RPS29,
RN7SL1, RN7SL3, ENSG00000214900, L2HGDH, DMAC2L, GNG2, PTGDR, AP5M1, EXOC5, ARID4A, PSMA3-AS1, DHRS7, SIX4, PRKCH, LINC03033, LINC01303, HIF1A-AS3, SGPP1, FNTB, MIR4708, PLEK2, AL133313.1, EXD2, AL359317.1, COX16,
PCNX1, AC004825.2, PAPLN, ENSG00000258425, FCF1, AREL1, RPS6KL1, FLVCR2, TGFB3, ENSG00000258569, ENSG00000288762, AHSA1, VIPAS39, ADCK1, NRXN3-AS2, CEP128, AL162171.1, KCNK13, ENSG00000287663, LINC02321, RIN3, ITPK1, BDKRB1, AL110504.1, EVL,
MIR151B, RN7SL523P, MEG3, ENSG00000274884, ENSG00000258404, LINC00239, ENSG00000289049, PPP2R5C, ENSG00000259088, ENSG00000258959, TNFAIP2, ENSG00000289917, TRMT61A, ENSG00000260285, AL132712.1, AL583722.2, VESTAR, CLBA1, BTBD6, MTA1, MTA1-DT, ATP10A, NSMCE3, FAN1, RNU6-466P,
MTMR10, ENSG00000259720, OTUD7A, GREM1-AS1, ENSG00000259409, BMF, ENSG00000137843, DISP2, ENSG00000289148, AC013356.2, NDUFAF1, LTK, TYRO3, ENSG00000259838, JMJD7-PLA2G4B, JMJD7, AC020659.2, LOC105370792, ENSG00000260282, TMEM62, ELL3, B2M, PATL2, GATM, AC025580.3,
SLC30A4, ENSG00000179362, LOC105370802, SEMA6D, SLC12A1, MYEF2, CTXN2, LYSMD2, TMOD2, AC026770.1, TMOD3, MYO5C, ENSG00000231169, MYO5A, RAB27A, AC018926.2, RFX7, ZNF280D, FAM81A, ANXA2, RORA, AC009560.1, C2CD4A, RPS27L, CIAO2A,
RBPMS2, AC069368.2, HACD3, DIS3L, DIS3L-AS1, MAP2K5, MAP2K5-DT, RNU6-1, ITGA11, SPESP1, SPESP1-NOX5, TLE3, THAP10, HEXA, HEXA-AS1, ENSG00000260729, INSYN1, LOXL1-AS1, CLK3, ENSG00000261606, MPI, ETFA, AC104758.2, CTSH, MINAR1,
UBE2Q2P12, LOC102724135, ENSG00000254779, LOC105370947, AC115102.1, ENSG00000259544, ENSG00000259416, ENSG00000260123, ENSG00000279708, ZNF710, RN7SL346P, ENSG00000225193, ENSG00000214433, FES, ENSG00000289200, ENSG00000288991, ENSG00000258971, MCTP2, ENSG00000259702, ARRDC4, SPATA41, AC019254.2, ENSG00000289271, LOC124903567, TARS3,
Z69720.1, HBA1, ENSG00000290010, HBQ1, LUC7L, NME4, MIR5587, WFIKKN1, RHBDL1, MSLNL, TELO2, ENSG00000280062, MAPK8IP3, AL031710.2, NME3, MRPS34, EME2, NUBP2, SPSB3, HAGH, FAHD1, MEIOB, SYNGR3, ZNF598, NHERF2,
AC106820.4, SRRM2, SRRM2-AS1, KREMEN2, AC004233.3, ENSG00000263212, VASN, UBALD1, C16orf89, ALG1, AC012178.1, ENSG00000261617, CLEC16A, ENSG00000262703, ENSG00000262420, ENSG00000260488, MIR193BHG, MIR365A, PKD1P3, AC138932.2, MIR3180-1, BMERB1, MYH11, CCP110, RRN3P1,
PLK1, ENSG00000260714, SBK1, LOC124903670, SGF29, AC020765.2, AC145285.2, AC145285.3, AC133550.3, ENSG00000281348, CDIPT, CDIPTOSP, AC120114.2, TBX6, CD2BP2, ENSG00000260219, ZNF688, AC002310.2, SRCAP, SRCAP-AS1, ZNF629, ORAI3, ENSG00000261487, SETD1A, AC135048.3,
PRSS8, N4BP1, ENSG00000289119, ADCY7, AC025810.1, LINC02128, AC018553.2, CES5A, AMFR, MT1E, MT1M, CETP, PLLP, ADGRG1, SLC38A7, AC010542.4, RRAD, CBFB, E2F4, ELMO3, AC027682.4, RNU6-1262P, NIP7, COG8, EXOSC6,
FCSK, COG4, SF3B3, HYDIN, ENSG00000261348, ZNF23, ENSG00000247324, AC004943.1, ZFHX3, AC099508.1, AC025287.2, NUDT7, MAF, DYNLRB2, ENSG00000259867, NECAB2, USP10, AC092275.1, ENSG00000270313, GSE1-AS1, RNU1-103P, COX4I1, EMC8, FOXL1, ENSG00000289423,
AC126696.1, ENSG00000224888, ENSG00000287351, RNU6-430P, RPL13, ENSG00000200084, SPATA2L, ENSG00000198211, DBNDD1, MIR3183, TLCD2, SMG6, SRR, SGSM2, MNT, ASPA, ZZEF1, PLD2, RNF167, SLC25A11, SLC52A1, ALOX12, AC040977.1, ENSG00000267047, ENSG00000267532,
ASGR1, AC113189.1, ENSG00000272884, TNFSF12, TNFSF12-TNFSF13, CD68, SOX15, CHD3, HES7, ENSG00000288993, MIR4521, SLC25A35, AC005224.1, ENSG00000251537, AC005324.5, ENSG00000179277, ADORA2B, PIGL, CENPV, AC104024.3, SREBF1, FLII, EVPLL, ENSG00000262074, MFAP4,
LOC105371574, ULK2, AC015726.2, CCDC144CP, KSR1, SUPT6H, SDF2, RAB34, PHF12, MYO18A, ANKRD13B, BLMH, RPS17P3, COPRS, RHOT1, LNCMB1, C17orf75, CDK5R1, CCT6B, ZNF830, SLFN12, GAS2L2, DHRS11, ENSG00000289110, MLLT6,
MIR4726, RNA5SP440, RPL23, SNORA21, LRRC37A11P, ENSG00000266013, ENSG00000280177, MED1, CDK12, PGAP3, PSMD3, ENSG00000265799, THRA, ENSG00000278918, GJD3, LINC00974, KRT16, KRT17, KLHL11, AC099811.5, VPS25, WNK4, AOC2, IFI35, RND2,
ENSG00000267166, AC007993.2, AC003102.1, CCDC43, ENSG00000279879, SPATA32, CRHR1, ENSG00000261575, ENSG00000291018, ARL17B, AC068234.3, AC040934.1, COPZ2, MIR152, ENSG00000239552, HOXB3, AC103702.1, HOXB7, HOXB9, AC006487.2, DLX3, AC009720.1, TMEM92-AS1, LRRC59, CHAD,
RSAD1, LOC105371824, SPATA20, ANKRD40CL, MIR8059, RN7SKP14, TOM1L1, NOG, TRIM25, AC015912.3, SMG8, CLTC, AC091271.1, WFDC21P, TLK2, ENSG00000265262, TACO1, PSMC5, FTSJ3, ENSG00000285947, ICAM2, LRRC37A3, RGS9, AC005332.4, ENSG00000290793,
ABCA6, ABCA5, SOX9-AS1, RPL38, RAB37, USH1G, OTOP2, HID1, SMIM5, UNK, MIR4738, SRP68, SNHG20, SCARNA16, MIR6516, IL40, ENSG00000279886, LGALS3BP, MIR4739, LINC02078, AC100791.2, AC116025.2, RNF213, AC127496.3, AC127496.2,
AC127496.5, TMEM105, ENSG00000289913, MIR4740, AC139530.1, ENSG00000262660, MRPL12, P4HB, NPB, DUS1L, AC129510.1, AC132872.2, METRNL, ENSG00000177337, LINC00667, ENSG00000264575, AP001496.2, LAMA1, GACAT2, ANKRD12, NDUFV2-AS1, ENSG00000263627, RAB31, GNAL, MPPE1,
AP001269.4, MC5R, ANKRD29, TTC39C-AS1, IMPACT, ENSG00000266520, B4GALT6, AC017100.1, GALNT1, ELP2, SLC39A6, ENSG00000288917, SETBP1, SETBP1-DT, ARK2C, PIAS2, CTIF, SMAD7, RAB27B, ATP8B1-AS1, CCBE1, AC010776.2, BCL2, SERPINB10, SOCS6,
ENSG00000264116, ZNF516-AS1, ZNF516-DT, ENSG00000266256, ZNF236, ZNF236-DT, AC125437.1, ENSG00000286186, ENSG00000267409, HSBP1L1, ENSG00000267751, ENSG00000267036, PALM, MISP, MIDN, REXO1, AC012615.5, TIMM13, RNU6-993P, MIR7850, GNG7, SLC39A3, ENSG00000267001, DOHH, PIP5K1C,
MRPL54, SH3GL1, PLIN4, DPP9-AS1, KDM4B, PSPN, TRIP10, GPR108, MIR6791, LRRC8E, CTXN1, ENSG00000269139, ZNF426, ZNF426-DT, ZNF121, RDH8, ANGPTL6, EIF3G, MIR199A1, ENSG00000267082, ANGPTL8, RGL3, TNPO2, GADD45GIP1, ENSG00000267417,
MISP3, ENSG00000141858, BRD4, ENSG00000269516, CYP4F3, ANKLE1, CCDC124, SSBP4, CRTC1, LPAR2, LINC00906, ZNF536, AC008738.3, AC008738.5, CHST8, SCN1B, HPN, AC002511.1, ENSG00000226510, HSPB6, ZNF566, ZNF566-AS1, ZNF829, ZNF585A, ZNF527,
ZNF781, AC011479.3, PPP1R14A, AC011455.1, SYCN, ZNF546, CCNP, CYP2T3P, CYP2S1, AC011462.4, ENSG00000288671, LYPD3, ZNF428, ZNF221, ZNF222, ENSG00000267022, ENSG00000267144, ZNF227, ZNF233, ZNF112, APOC1P1, ZNF296, NKPD1, DMPK, PPP5C,
ENSG00000269151, PTGIR, C5AR1, KPTN, ENSG00000268061, LMTK3, SULT2B1, MAMSTR, IZUMO1, SLC17A7, SNORD35B, SCAF1, TSKS, CLEC11A, KLK13, ETFB, AC008750.5, ENSG00000269403, ZNF649, ZNF480, AC010320.3, VN1R103P, RPS9, AC245052.1, LAIR1,
PPP1R12C, AC010327.8, TNNI3, AC010327.5, AC010327.7, PPP6R1, IL11, ENSG00000279063, SBK2, ZNF582, ZNF582-DT, ZNF71, ZIM2-AS1, ZNF551, ENSG00000269026, ZNF154, ENSG00000268750, ZNF587B, ZNF606, ZNF606-AS1, ENSG00000288786, TRAPPC12, ENSG00000225234, AC108488.1, ENSG00000289136,
ID2-AS1, CYS1, SLC66A3, ROCK2, AC009486.2, MYCN, HS1BP3, ENSG00000279526, ENSG00000234946, FKBP1B, LOC124900541, ITSN2, CIB4, KHK, SUPT7L, SLC4A1AP, AC074011.1, SPDYA, AC097724.1, LCLAT1, BIRC6, LTBP1, CRIM1, CRIM1-DT, PIRAT1,
RMDN2, LINC02613, SLC8A1, ENSG00000288992, MTA3, THADA, DYNC2LI1, EPAS1, LHCGR, ENSG00000279956, LOC100129434, REL, REL-DT, AHSA2P, OTX1, ENSG00000284932, CNRIP1, ANTXR1, SNRNP27, TIA1, TGFA, LINC01143, ANKRD53, DYSF, ENSG00000289327,
ENSG00000289615, SPR, RAB11FIP5, AC010913.1, DGUOK-AS1, AC073046.1, WBP1, AUP1, HTRA2, TACR1, GCFC2, AC005034.6, ATOH8, MRPL35, ENSG00000266931, ANAPC1P2, AC092651.3, CYTOR, MRPS5, ZNF2, ENSG00000289685, CNGA3, AC092675.2, UNC50, COA5,
CHST10, RNF149, MIR5696, CREG2, IL33R, IL18R1, FHL2, SH3RF3, ENSG00000259863, RGPD8, IL1B, IL1RN, PAX8-AS1, PAX8, ENSG00000234997, ENSG00000225398, MIR1302-3, ENSG00000287165, WASH2P, DDX18, AC073257.2, AC068282.2, IWS1, AC012306.2, CCDC74B,
PTPN18, PLEKHB2, CCDC74A, ENSG00000290902, NCKAP5-AS1, AC092623.1, UBXN4, CXCR4, GALNT5, BAZ2B, RBMS1, AC008063.2, PRPS1P1, GRB14, DHRS9, BBS5, ENSG00000251569, METTL5, METAP1D, RAPGEF4, CDCA7, LINC01960, SP9, CIRSR, SCRN3,
CHN1, HOXD9, HOXD8, MTX2, AC074286.1, CCDC141, ITPRID2, ENSG00000260742, ZSWIM2, OSGEPL1, OSGEPL1-AS1, MFSD6, CAVIN2, LINC01825, HECW2, CCDC150, ENSG00000282836, GTF3C3, SF3B1, FTCDNL1, NIF3L1, PPIL3, CFLAR, CASP8, AC079354.3,
PTH2R, PECR, TMEM169, XRCC5, MARCHF4, MIR6809, NHEJ1, AC068946.3, PTPRN, ENSG00000232789, DNPEP-AS1, SLC4A3, AP1S3, SERPINE2, IRS1, ENSG00000272237, ENSG00000279964, ENSG00000235013, PSMD1, MIR1244-1, NPPC, DGKD, ENSG00000248705, ARL4C, GBX2,
ACKR3, COPS8, COPS8-DT, COL6A3, HES6, AC012485.2, GPC1, AC124862.1, AC093585.1, NEU4, LOC124905349, PDCD1, AL034548.1, ANGPT4, FKBP1A, ENSG00000274322, MIR6869, SIRPB2, PDYN-AS1, ENSG00000226644, ENSG00000286022, AL121899.4, ENSG00000256566, PCED1A, VPS16,
ITPA, ENSG00000289494, AP5S1, AL133396.2, GPCPD1, AL118505.1, PLCB4, ANKEF1, MKKS, SLX4IP, AL050403.2, SPTLC3, FLRT3, NAA20, PYGB, HM13, FOXS1, TTLL9, ENSG00000226239, TSPY26P, POFUT1, PLAGL2, COMMD7, ENSG00000285382, ZNF341,
LOC124904890, EIF2S2, ITCH, ENSG00000289720, PIGU, TRPC4AP, EDEM2, ROMO1, NFS1, SCAND1, ENSG00000232406, NNAT, AL359555.2, IFT52, Z98752.4, HNF4A-AS1, KCNK15, LINC01260, AL118522.1, PI3, TNNC2, SNX21, NCOA5, ENSG00000289895, PREX1,
STAU1, SNAI1, RIPOR3, ENSG00000287886, ENSG00000236352, CYP24A1, ENSG00000215440, ENSG00000225806, LOC105372703, LOC105372705, ENSG00000289236, OGFR, OGFR-AS1, GMEB2, MHENCR, ARFRP1, ZGPAT, AL355803.1, LKAAEAR1, LOC102724159, RBM11, AF127577.3, ASMER1, USP25, MIR99AHG,
ADAMTS5, LINC01697, SCAF4, CFAP298, CFAP298-TCP10L, IFNAR2, IFNAR2-IL10RB, IFNGR2, DONSON, ENSG00000237945, ATP5PO, RCAN1, ENSG00000288711, LINC01426, ENSG00000159216, ERG, BRWD1, ENSG00000255568, C2CD2, ABCG1, WDR4, RRP1, ENSG00000228709, UBE2G2, ENSG00000236519,
ITGB2, AL844908.2, SLX9, LINC01547, ENSG00000289224, COL6A2, S100B, ENSG00000290931, TUBA8, LINC01637, LZTR1, AC002470.1, ENSG00000284630, ENSG00000234928, ENSG00000224277, ZNF70, C22orf15, MMP11, MIF, SGSM1, KIAA1671-AS1, ASPHD2, AL021153.1, AL049536.1, ENSG00000276675,
LOC102723305, LOC105372988, LIF, LIF-AS2, TBC1D10A, RNF215, SEC14L3, SEC14L4, AC005005.3, ENSG00000213888, RTCB, ENSG00000236054, MB, APOL6, APOL2, CACNG2, ENSG00000234688, KCTD17, C1QTNF6, RAC2, ELFN2, AL022315.1, POLR2F-AS1, DDX17, CBX6,
APOBEC3F, TAB1, A4GALT, MCAT, PARVG, NUP50, NUP50-DT, AL008718.2, ENSG00000231711, ENSG00000235159, ENSG00000289044, GTSE1, GTSE1-DT, LINC02925, CERK, BX539320.1, AL022328.1, MAPK12, DENND6B, CPT1B, ENSG00000251322, ENSG00000144455, IL17RE, RPL32, FBLN2,
COLQ, ZNF385D, ENSG00000265028, ENSG00000272554, ENSG00000272282, LINC01985, GOLGA4-AS1, EXOG, ENTPD3, SNRK, ZNF852, ZKSCAN7, ZNF502, EXOSC7, ZDHHC3, CLEC3B, ENSG00000288718, LRRC2, MAP4, ZNF589, COL7A1, ARIH2, ARIH2OS, QARS1, INKA1,
HYAL1, TMEM115, RBM15B, GRM2, PCBP4, NEK4, ITIH1, SFMBT1, ENSG00000280417, CHDH, IL17RB, SLMAP, FLNB, ABHD6, PXK, PTPRG, MAGI1-AS1, FRMD4B, MIR1284, LOC105377155, ENSG00000270562, EIF4E3, LINC00877, ENSG00000163602, PDZRN3-AS1,
PDZRN3, ENSG00000278934, ENSG00000241622, AC017015.2, CHMP2B, MIR4795, LOC105377198, EPHA3, LINC01990, CD47, AC117509.1, CCDC80, CFAP44, GPR156, SEMA5B, ADCY5, ALDH1L1, ALDH1L1-AS2, KLF15, ENSG00000280053, AC084035.1, PODXL2, ENSG00000285600, ENSG00000290001, RPL32P3,
MRPL3, LOC105374114, BCL2L12P1, TF, SLCO2A1, ENSG00000214289, KY, MSL2, SLC35G2, ENSG00000286396, PIK3CB, RBP1, NMNAT3, PLS1, U2SURP, U2SURP-AS1, GYG1, TM4SF1, TM4SF1-AS1, AADACL2, MBNL1, MBNL1-AS1, RAP2B, PLCH1, MISO1,
RSRC1, GFM1, RARRES1, LOC100287290, LOC105374191, MECOM, LRRC34, LRRIQ4, CLDN11, ENSG00000285218, RPL22L1, NCEH1, AC108667.2, NLGN1, AC104640.1, TBL1XR1, ZMAT3, ENSG00000240429, ATP11B, ENSG00000240063, LAMP3, PARL, RPSAP31, ENSG00000283765, CLCN2,
RFC4, MCF2L2P1, LINC02043, LINC02026, ENSG00000214145, LOC124909475, APOD, ENSG00000224614, UBXN7-AS1, UBXN7, SENP5, ENSG00000289446, ZNF141, ENSG00000248564, AC079140.6, TMEM175, GAK, DGKQ, IDUA, CTBP1-AS, FAM53A, CFAP99, MRFAP1, ENSG00000284847, MRFAP1L2,
LINC02482, MRFAP1L1, BLOC1S4, AC105345.1, CPZ, SLC2A9, BOD1L1, MIR5091, CC2D2A, FBXL5, ATP5MGP3, SLC34A2, ENSG00000288940, PCDH7, LIAS, RPL9, UBE2K, PDS5A, ENSG00000250863, LINC02475, OCIAD2, LRRC66, SPATA18, USP46, USP46-DT,
CEP135, ARL9, CXCL1, BTC, FAM47E-STBD1, SOWAHB, ENSG00000288888, BMP2K, BMP2K-DT, TMEM150C, COPS4, WDFY3, ARHGAP24, HSD17B11, NUDT9, GRID2, SMARCAD1, SMARCAD1-DT, BMPR1B, ENSG00000249599, METAP1, MIR3684, ADH5, LOC100507053, ENSG00000248161,
TBCK, AIMP1, DKK2, COL25A1, COL25A1-DT, MCUB, NEUROG2, NEUROG2-AS1, ANK2, PRSS12, AC093752.2, MAD2L1, ENSG00000250938, LOC124900775, LINC02172, NOCT, MGST2, RNF150, GUSBP5, ENSG00000287292, RNU6-1230P, TMEM154, FHDC1, ENSG00000288637, AADAT,
HAND2, HAND2-AS1, HPGD, ENSG00000251584, AC074194.1, ENSG00000271538, CCDC110, ENSG00000249679, FAM149A, ENSG00000225138, AC116351.2, ENSG00000289075, IRX1, CCT5, ATPSCKMT, CMBL, DAP, DAP-DT, RETREG1, AC022113.1, CDH18, PURPL, CDH6, MIR4279, GOLPH3,
ENSG00000272086, NPR3, LOC124900957, ENSG00000290548, RAI14, AC025754.1, PRLR, SLC1A3, EGFLAM-AS5, LIFR, LIFR-AS1, MIR3650, AC008875.3, NIM1K, NNT, ENSG00000248092, PARP8, ENSG00000289056, ITGA2, ITGA2-AS1, FST, NDUFS4, LOC124900976, MCIDAS, RAB3C,
GTF2H2C, BTF3, ENSG00000272525, PDE8B, CMYA5, THBS4-AS1, ENSG00000248794, AC026726.1, ENSG00000205464, AC008525.2, AC123595.1, AC123595.2, SLF1, KIAA0825, AC025766.1, MCTP1, GGCTP1, MIR583HG, YTHDC2, AK3P4, LOC105379130, LINCADL, COMMD10, ENSG00000271918, PRR16,
PRDM6, PRDM6-AS1, AC011416.3, ENSG00000251680, HINT1, ACSL6, SLC22A5, MIR3936HG, ENSG00000197536, ENSG00000283782, SKP1, SEC24A, MACROH2A1, AC026691.1, AC002428.2, SMAD5, ENSG00000275646, KLHL3, LOC124901196, CXXC5, PFDN1, PCDHGA10, PCDHGB7, PCDHGC3, DIAPH1-AS1,
PCDH1, GNPDA1, NDFIP1, GRPEL2, ENSG00000285736, ARHGEF37, CAMK2A, RPS14, ENSG00000253852, MYOZ3, ENSG00000250309, ZNF300, CCDC69, SLC36A2, HAND1, TIMD4, ADAM19, SOX30, C5orf52, ENSG00000279204, SLU7, LINC01366, MIR3912, FGF18, ENSG00000253683,
ENSG00000253445, CPLX2, KIAA1191, FAF2, ZNF346, RAB24, PRELID1, ENSG00000279821, FAM193B, ENSG00000272459, AC106795.3, RMND5B, ZFP2, ZNF879, LOC107986494, LTC4S, LINC01962, ENSG00000250222, IRF4, EXOC2, ENSG00000271727, AL357054.4, ENSG00000289842, GMDS, GMDS-DT,
ECI2, ECI2-DT, AL136309.4, AL031123.2, LOC105374901, AL158817.1, GCNT2, NEDD9, ADTRP, LOC101928253, PHACTR1, AL008729.2, ENSG00000237786, CD83, DTNBP1, RBM24, ENSG00000287559, DEK, MRS2, KIAA0319, ENSG00000224447, H1-1, ENSG00000234816, H2BC3, H3C3,
H3C4, H2AC10P, H2BC10, ENSG00000290789, H3C9P, BTN2A2, BTN2A3P, BTN3A3, H4C9, H2BC12, MIR3143, H2AC12, ZNF204P, ZNF391, AL021918.3, ENSG00000217862, H2BC14, H2AC14, H2BC16P, H2AC16, H2BC17, ZNF165, AL121944.1, ENSG00000176933, NKAPL,
ZSCAN31, ENSG00000289467, ENSG00000290051, ENSG00000287279, LINC01623, ENSG00000204709, HCG15, ENSG00000227262, HLA-K, ENSG00000229068, DHX16, IER3, ENSG00000237923, ENSG00000288587, SNORD84, ENSG00000235663, WHR1, DXO, PPT2, PPT2-EGFL8, LOC100507547, ENSG00000285085, CUTA, SYNGAP1, KCTD20,
PXT1, SRSF3, CPNE5, MDGA1, GLO1, DAAM2, TDRG1, LINC00951, ATP6V0CP3, ENSG00000272170, CRIP3, RSPH9, AL157371.1, TMEM63B, MRPL14, ENPP5, RCAN2, RCAN2-DT, PGK2, LOC101927020, TRAM2, TRAM2-AS1, ENSG00000216775, LOC730101, COL21A1,
PHF3, COL19A1, B3GAT2, MIR30A, MTO1, COL12A1, IRAK1BP1, IBTK, ME1, PRSS35, CNR1, UBE2J1, RTN4IP1, QRSL1, BEND3, OSTM1, DDO, GTF3C6, TRAF3IP2, LOC124901497, ENSG00000289198, TRAPPC3L, CALHM5, RWDD1, ENSG00000289304,
KPNA5, VGLL2, ENSG00000287253, FAM184A, SMPDL3A, RNF217, RSPO3, ECHDC1, KIAA0408, MYB, MAP7, ENSG00000220412, TNFAIP3, ENSG00000237499, PERP, VTA1, NMBR, AIG1, ENSG00000229017, PHACTR2, UTRN, SASH1, RAET1L, CCDC170, ESR1,
TMEM242, ENSG00000271040, SNX9, ENSG00000287656, QKI, ENSG00000270419, C6orf118, ENSG00000280850, PRR18, ENSG00000223485, ENSG00000226445, THBS2, PHF10, AL354892.1, AL354892.2, AL596442.2, ADAP1, AC102953.2, PSMG3-AS1, ELFN1, BRAT1, IQCE, ENSG00000287541, RBAK, RBAK-RBAKDN,
WIPI2, FSCN1, USP42, INTS15, LOC124901582, ENSG00000290835, TMEM106B, MEOX2, LOC105375168, SNX13, ENSG00000279048, HDAC9, SNX10, ENSG00000286507, HOXA6, HOXA10-AS, MIR196B, HOXA10-HOXA9, HOXA11, HOXA11-AS, ENSG00000273961, ENSG00000276496, ENSG00000278334, HIBADH, ENSG00000225264,
DPY19L2P3, ENSG00000227014, FKBP14, GARS1, MINDY4, ENSG00000237004, SFRP4, EPDR1, VPS41, URGCP, URGCP-MRPS24, NUDCD3, TMED4, AC004938.2, LINC03211, ENSG00000218586, ZNF713, ENSG00000249773, CRCP, ENSG00000290090, TMEM248, LOC105375344, POM121, AC211476.2, PMS2P7,
STAG3L3, MLXIPL, CLDN3, CLIP2, GTF2I, CCL26, ENSG00000235090, LINC03009, GSAP, ENSG00000273341, CD36, SEMA3C, AC005008.2, CACNA2D1, GRM3, SRI, AC003991.1, STEAP4, FAM237B, CLDN12, ENSG00000273299, MTERF1, LOC112267986, SAMD9L, TFPI2,
ENSG00000234695, ARPC1A, ENSG00000284292, LOC105375421, ZNF655, ENSG00000272647, MIR25, MIR93, MIR106B, MBLAC1, AC073842.2, CASTOR3P, PILRA, ENSG00000184414, ENSG00000289886, PCOLCE-AS1, AC073517.1, DPY19L2P2, ENSG00000235354, SRPK2, PUS7, IMMP2L, HRAT17, ST7-OT4, ST7-AS1,
ENSG00000273571, ENSG00000273596, ENSG00000288635, FEZF1, FEZF1-AS1, CADPS2, WASL, WASL-DT, LEP, HILPDA, HILPDA-AS1, ENSG00000273184, ATP6V1F, FLNC-AS1, LOC105375501, ENSG00000290319, CEP41, PODXL, SLC35B4, BPGM, AGBL3, CYREN, AC083862.3, DGKI, ENSG00000289438,
TBXAS1, HIPK2, PARP12, SSBP1, WEE2-AS1, CUL1, RNY1, GHET1, ZNF786, ZNF398, ZNF425, RN7SL521P, ZNF746, ZNF767P, SMARCD3, GALNTL5, AC074257.1, KMT2C, PAXIP1, PAXIP1-DT, AC099552.5, INSIG1, INSIG1-DT, RBM33, RBM33-DT,
AC009403.2, MNX1, ENSG00000243479, MCPH1, MCPH1-DT, DEFB1, ENSG00000269954, AC069185.1, TRMT9B, SLC7A2, LOC124900256, ENSG00000285881, PPP3CC, PDLIM2, ENSG00000248235, STC1, DOCK5, PNMA2, SCARA3, CCDC25, SCARA5, AC108449.2, ENSG00000285601, LOC105379350, RBPMS,
RBPMS-AS1, TEX15, ENSG00000247134, POFUT3, TTI2, SNORD13, LINC01605, LINC03042, TACC1, ZMAT4, GPAT4, ENSG00000253133, IKBKB, IKBKB-DT, VDAC3, ENSG00000253330, UBE2V2, LOC101929268, OPRK1, LOC105375840, FAM110B, NSMAF, PDE7A, ENSG00000272192, ENSG00000247570,
NCOA2, HNF4G, IL7, ENSG00000285744, MRPS28, AC009812.1, ZNF704, AC012533.1, ENSG00000253677, AC018616.1, PSMC2P2, AC011773.1, CA13, ENSG00000258256, CA2, ENSG00000253549, RIPK2, PARAIL, RBM12B, RBM12B-DT, RBM12B-AS1, GEM, RAD54B, UQCRB, UQCRB-AS1,
TSPYL5, LAPTM4B, MATN2, LINC02845, RIMS2, ENSG00000285982, LRP12, TMEM74, SYBU, ENSG00000248050, TRPS1, SAMD12, CCN3, FBXO32, ZNF572, PRNCR1, PCAT2, PVT1, MIR1204, CCN4, AC040914.1, THEM6, LNCOC1, AC108002.1, LY6S,
MINCR, MAPK15, ENSG00000204791, EXOSC4, AC109322.1, ENSG00000290230, WDR97, RECQL4, LRRC14, ARHGAP39, ENSG00000290885, ZNF517, DMRT2, SPATA6L, RANBP6, GLDC, MAHAC, LINC02851, BNC2, ADAMTSL1, PLIN2, CAAP1, AQP7, SUGT1P1, ARID3C,
AL133410.1, AL513165.1, TRMT10B, SHB, ENSG00000255872, ENSG00000229273, GLIDR, BX255923.1, LOC107984035, ZNF658, PIP5K1B, PABIR1, FXN, ENSG00000285130, TJP2, ENTREP1, PTAR1, MAMDC2, ANXA1, TRPM6, PCA3, AL353743.2, KIF27P2, GAS1, GAS1RR,
LINC02872, ENSG00000287750, ENSG00000289123, AUH, ROR2, IARS1, ZNF484, ENSG00000289031, AL589843.1, ZNF510, TRMO, AL499604.1, NANS, GALNT12, LOC124902229, COL15A1, ENSG00000270412, ENSG00000277465, AL359710.1, NR4A3, CAVIN4, PLPPR1, ENSG00000234323, KLF4, TMEM245,
EPB41L4B, SVEP1, KIAA1958, ENSG00000230185, ZFP37, TRAF1, RBM18, MRRF, DENND1A, WDR38, RNU4-82P, MAPKAP1, PBX3, AL356309.2, AL161731.1, ZNF79, ENG, DPM2, DNM1, CIZ1, ENSG00000179082, AL353803.4, LOC124900275, C9orf50, UBE2V1P4,
ENSG00000224988, NCS1, NUP214, BARHL1, MIR548AW, CEL, RPL7A, AL669970.2, OLFM1, PPP1R26, NACC2, QSOX2, GPSM1, CARD9, ENSG00000289701, NOTCH1, ABCA2, LINC02908, DPP7, ENSG00000289620, ENSG00000285679, ARHGAP6, MSL3, ENSG00000282840, CYTH1P1,
PDK3, ARX, DMD, RPGR, AL592164.2, BCOR, ENSG00000223714, DDX3X, CHST7, RGN, ARAF, ENSG00000289890, ZNF630, AC244636.3, FTSJ1, SLC35A2, KCND1, GRIPAP1, SYP, GSPT2, TSPYL2, FAM120C, USP51, KLF8, ZXDB,
ZC3H12B, YIPF6, ENSG00000289038, IGBP1, DLG3-AS1, OGT, NHSL2, NAP1L2, CHIC1, MAP2K4P1, COX7B, ATP7A, ENSG00000248503, HDX, CSTF2, ARMCX5, BEX3, TCEAL3, ZCCHC18, ESX1, RADX, DNAAF6, NUP62CL, RTL9, DANT2,
LONRF3, STEEP1, RPL39, LOC107985694, RNF113A, NDUFA1, RHOXF1P1, GRIA3, ENSG00000232412, BCORL1, AIFM1, AL139234.1, RBMX2, ENOX2, MBNL3, GPC3, LINC00629, ENSG00000241489, EOLA2, EOLA2-DT, MAMLD1, LOC105373373, BGN, DUSP9, PLXNB3,
CLIC2, ZFY, TMSB4Y, ENSG00000290853

Transcription factor: KLF11 (KLF transcription factor 11)
